Organism: Homo sapiens
Source: miEAA, GO Annotations indirect mature

microRNAs (87):
- hsa-miR-6784-5p
- hsa-miR-548d-3p
- hsa-miR-877-5p
- hsa-let-7b-5p
- hsa-miR-6832-5p
- hsa-miR-495-3p
- hsa-miR-3125
- hsa-miR-191-5p
- hsa-miR-6752-3p
- hsa-miR-30e-5p
- hsa-miR-190a-3p
- hsa-miR-548am-3p
- hsa-miR-605-3p
- hsa-miR-5787
- hsa-miR-552-3p
- hsa-miR-7-1-3p
- hsa-miR-6884-5p
- hsa-miR-548z
- hsa-miR-3916
- hsa-miR-548ac
- hsa-miR-548h-3p
- hsa-miR-5688
- hsa-miR-4493
- hsa-miR-4423-3p
- hsa-miR-450b-3p
- hsa-miR-4786-3p
- hsa-miR-769-3p
- hsa-miR-155-5p
- hsa-miR-6768-5p
- hsa-miR-665
- hsa-miR-30a-5p
- hsa-miR-423-5p
- hsa-miR-30b-5p
- hsa-miR-6126
- hsa-miR-548aq-3p
- hsa-miR-548ah-3p
- hsa-miR-181a-5p
- hsa-miR-4505
- hsa-miR-3674
- hsa-miR-6859-5p
- hsa-miR-4768-3p
- hsa-miR-6504-3p
- hsa-miR-485-5p
- hsa-miR-636
- hsa-miR-106a-5p
- hsa-miR-8080
- hsa-miR-6727-3p
- hsa-miR-29b-3p
- hsa-miR-3152-3p
- hsa-miR-5585-5p
- hsa-miR-7843-3p
- hsa-miR-548ao-5p
- hsa-miR-4804-3p
- hsa-miR-4722-3p
- hsa-miR-548x-3p
- hsa-miR-5189-3p
- hsa-miR-4789-5p
- hsa-miR-548aj-3p
- hsa-miR-582-5p
- hsa-miR-5197-5p
- hsa-miR-4672
- hsa-miR-3200-5p
- hsa-miR-4695-5p
- hsa-miR-30d-5p
- hsa-miR-638
- hsa-miR-548bb-3p
- hsa-miR-4731-5p
- hsa-miR-548ae-3p
- hsa-miR-3937
- hsa-miR-548j-3p
- hsa-miR-8070
- hsa-miR-4502
- hsa-miR-4720-3p
- hsa-miR-6840-3p
- hsa-miR-101-3p
- hsa-miR-4713-3p
- hsa-miR-5702
- hsa-miR-4470
- hsa-miR-7-2-3p
- hsa-miR-3192-3p
- hsa-miR-1265
- hsa-miR-6864-5p
- hsa-miR-4732-5p
- hsa-miR-1260b
- hsa-miR-218-5p
- hsa-miR-548ax
- hsa-miR-30c-5p

microRNA set: MHC class II protein binding (GO:0042289)
